positive regulation of sodium:proton antiporter activity
Xenopus tropicalis, Gene Ontology annotations

Any process that activates or increases the activity of a sodium:hydrogen antiporter, which catalyzes the reaction: Na+(out) + H+(in) = Na+(in) + H+(out).

Identifier: GO:0032417
Synonyms: positive regulation of sodium:hydrogen antiporter activity; up regulation of sodium:hydrogen antiporter activity; up-regulation of sodium:hydrogen antiporter activity; upregulation of sodium:hydrogen antiporter activity
Parent terms: is a positive regulation of sodium ion transmembrane transporter activity
Aspect: biological process
Evidence codes: ISS sequence or structural similarity

Genes annotated directly (1):
- tesc (tescalcin): acts upstream of or within, ISS
